Organism: Homo sapiens
Source: Enrichr library Rare Diseases AutoRIF ARCHS4 Predictions
Set type: genes associated with a disease
Resource: https://amp.pharm.mssm.edu/geneshot/

Genes (200):
CYTH1, ACP2, CHMP4B, PLEKHO1, CD14, PPP1R18, NFKB1, EFHD2, CCRL2, FURIN, CEBPB, PLAUR, ICAM1, SIRPA, C1QA, CYBA, LCP2, C5AR1, LAPTM5, TNFAIP2, MMP9, GRINA, TLR8, NINJ1, CTSL,
LILRB2, RAB20, STAT5A, RPS6KA1, MGAT1, EHD1, LAMP1, OSCAR, LILRB4, HLA-A, RNASE1, SLAMF7, NFKBIE, PIK3R5, MOB3C, SIGLEC9, IFNGR2, TNFRSF14, SBNO2, SRC, LILRB1, TNF, IL10RA, CTSZ, ADA2,
PFKFB3, NOD2, CSF1R, AMPD3, CTSD, HELZ2, SLAMF1, ADPRH, NFKB2, FTL, PIK3AP1, BCL3, FOLR2, PSAP, ARHGEF2, CTSS, CMKLR1, FERMT3, LITAF, PILRA, STAT6, IRF5, CTSB, MAPKAPK2, TPP1,
PPM1M, ADORA2A, SLCO2B1, NCF2, ARRB2, CYP27A1, MYO1G, GAA, FLVCR2, TCIRG1, SPHK1, STK40, RASSF4, AP5B1, GM2A, RELB, SPI1, OASL, TMBIM1, OAS2, CYTH4, GPR132, LILRB5, CH507-9B2.1, HLA-DRB1,
CD4, ARAP1, EMILIN2, STXBP2, LGMN, VASP, PARP12, IRAK2, PLEKHO2, TYROBP, SIGLEC1, SLC2A6, CCR1, MMP19, C1QC, CCR5, TYMP, CREG1, TLR2, ELL, SLC15A3, NPL, PLEKHM2, TNFRSF1B, ARHGEF11,
VAV1, ABCD1, MAN2B1, SOCS1, TMEM127, CD163, ELF4, LACTB, SOCS3, SQOR, GBP2, LYN, ITGAX, VSIG4, STX11, METRNL, GAK, TICAM1, MSC, THEMIS2, IL27, CD274, TNIP1, IFI30, TAP1,
TRAF1, ACP5, FCER1G, LGALS9, FCGRT, NR1H3, ACSL1, C3AR1, UNC93B1, FPR3, USF2, CD68, DRAM1, OGFR, RHOG, CAPG, SLC43A2, CXCL16, IRF7, CD40, STAB1, SOD2, GRAMD1A, GPR84, RAB7B,
LILRB3, RNF19B, MYO9B, PTPN1, HCK, NUCB1, ZC3H12A, GRN, DHX58, LAP3, CTSH, GNAI2, APOL3, MX2, TOM1, CYBB, PRKCD, HCLS1, ARHGAP31, PARP10, RAPGEF1, PIM3, TRIM25, IL1RN, NCKAP1L

Set: Acute idiopathic polyneuritis
